# SODD/TNFR1 signaling pathway

Organism: Homo sapiens
Source: Enrichr library BioPlanet 2019
Set type: genes taking part in a curated pathway
Resource: https://tripod.nih.gov/bioplanet/

Genes (12):
BAG4, BIRC3, CASP8, CRADD, FADD, MADD, RIPK1, TNF, TNFRSF1A, TNFRSF1B, TRADD, TRAF2
